pore complex
Homo sapiens, Harmonizome dataset COMPARTMENTS Text-mining Protein Localization Evidence Scores

Any small opening in a membrane that allows the passage of gases and/or liquids. (Gene Ontology, GO_0046930)

Set type: cellular component
Association: protein-cellular component associations from automated text-mining of biomedical literature
Measurement: association by text-mining

Genes (521):
CD59, PPIF, NUP153, C5AR1, NUP98, CD55, NUP214, RANBP2, NUP107, NUP62, TPR, NUTF2, RGPD3, RAN, PIGA, CFP, CD46, PRF1, CR1, NUP133, CDSN, XPO1, RAE1, RANGAP1, NUP88,
NXF1, NUP93, GLE1, BAX, RANBP1, NUP155, C9, NPC1, AHCTF1, TREX2, SEBOX, C3, C6, CASP3, CFH, OGT, NUP35, NUP85, C5, NUP50, AAAS, SEH1L, NPC2, NUP160, C8B,
C7, C4A, C2, NUP50P1, GSK3B, NXT1, LBR, DDX47, NUP205, SH2D3A, SELP, CASP9, SELE, AIFM1, AKT1, C1R, NUP37, HK2, SEC13, CFHR2, CFB, C1S, SUMO1, IPO7, ALB,
CFHR1, VDAC1, TNPO3, BCL2L1, KPNA2, NUP54, SERPINC1, ITGAM, RGPD1, CLU, NUP188, LEMD3, TSPO, CFI, RAPGEF1, C8A, PPBP, TNPO1, NUP210, TNF, KPNB1, RGPD5, RGPD6, CXCL8, MPO,
XPOT, NDC1, TP53, CRP, NPAS4, EMD, IL6, NMD3, BNIP3, ICAM1, HNRNPC, DIABLO, NTSR1, SERPING1, SELL, C3AR1, SELPLG, FCN2, MBL2, LYVE1, BCL2, FCF1, OGFR, DDX19B, CD79A,
SOD2, KPNA3, ELANE, HNRNPDL, ENY2, NUP43, NPAP1, KPNA1, CASP8, LTF, NES, HSPA4, PARP1, RGCC, CDC42SE1, SLC25A6, FLVCR2, DDX10, F2, ISYNA1, MGAM, HNRNPA1, RAB40AL, SENP1, HK1,
BICD2, FCN3, CREG1, LMNA, ANXA5, CAT, MASP2, C1QB, SLC25A4, CFHR5, NAB2, COL6A1, KNG1, LMNB1, C5AR2, CFHR3, RANBP3, DNTT, HOXD9, POMZP3, MVP, IL1B, INS, PPIG, SON,
IPO11, HSPA9, CD4, POM121L7P, AGFG1, VWF, XPO5, NPB, SUN1, KPNA7, JUN, TPT1, LRP2, LMBRD1, SP100, GSTA3, HOXA9, DNAH8, GSTA2, GSTA4, MIR3187, CAMK2N2, GSTA1, MAD1L1, TUSC2,
RANGRF, ATP5PO, LRRC59, VCAM1, STAT3, PKM, CR2, BCL2L11, NRM, XPO6, RBM41, PPIA, FYTTD1, MFN2, LDLR, FTH1, SUMO2, HNRNPUL1, ERBIN, THBD, NUP42, AGFG2, LAMA2, EML1, NOS3,
FCN1, SENP2, PROCR, CENPF, SHE, MASP1, ENDOG, IL1A, TNPO2, CNGB1, RTN1, RPAIN, SARNP, ALYREF, FTL, SLC9A1, CDK1, GTF3C5, FKBP9, ADORA1, CCL2, ANKRD11, DNM1L, PRELP, STAT1,
FKBP6, SMPD1, FKBP7, FKBP3, REEP5, CXCL12, SLC1A4, ITPR1, DCTN1, SLC25A31, COLEC11, NR3C1, CD2, TMEM33, CASP2, FUT7, F3, RNASEH2A, NUMA1, SNUPN, SDC1, LYZ, IPO5, FKBP4, TICAM2,
C8G, ILKAP, CABIN1, HSPA8, ITPR3, TSPOAP1, HLA-B, TFPI, FEZ1, PDE7B, LMNB2, POU2AF1, FKBP10, MAPK3, CALM3, CALM2, CALM1, PKLR, RPS6KB1, PLA2G1B, LGALS3, SIRT3, APTX, RANBP17, RNF34,
DNAJB14, ACO2, GATC, MAPK1, SNRNP200, GLB1, MPEG1, PCID2, LGALS1, PTCH1, CCNB1, CPSF6, RCAN1, TCTA, KCNQ3, KCNK12, SEC31B, RNASE2, UBA2, ASPA, ABL1, SEPSECS, TTK, SUMO3, DICER1,
SERPIND1, SRC, SLC8A1, YIPF4, XPO7, HTR2A, ENDOU, KIF5B, RTP1, CTIF, KCNK13, MFN1, PTEN, NEK1, PGA4, PGA3, G3BP1, PSMA7, ICAM2, APOE, FKBP5, FKBP2, CSNK1A1, RHOD, ASPG,
HINT2, TYRL, GPD1L, ELK1, SPATA21, MTNR1A, MX2, DECR1, COL15A1, COL6A3, SPR, MAP2K1, DNAJC15, COL18A1, CERS6, IK, MCM3AP, VDAC3, ACKR5, PLAT, CS, MBTPS1, EDA, APAF1, DCLK3,
ZNF335, MAPK8, KIF5C, TRMT1, CTDNEP1, TANC1, COQ4, PTS, COA8, FBXO3, DNAJB12, PAOX, IPO4, MARCKSL1, RASSF2, PINK1, CERS5, SRSF2, SEC23B, SOX13, PLG, NFX1, IL10, SERPINF2, HRG,
COQ6, PABPN1, MARS2, CENPE, MTOR, NUDT10, SERPINB7, MCM3, CSNK2A2, C1QC, CSMD1, FMOD, OPA1, LEF1, NOL6, NKX3-1, DPYSL4, PML, ALG12, SDHA, MED21, UBE3A, SPI1, RPS6, UFD1,
SRSF10, CERS1, MRPL49, BNIP3L, STX2, LBP, XPO4, IGHV3-30, PUS3, SSPN, CER1, KIF17, BUB3, CDK5RAP3, ANO6, AP1G1, GALM, DNASE1L1, NXF3, MEIS1, MMS19, RNASE1, VDAC2, CD5, QRSL1,
DEFB103A, BANF1, DYNLT3, CYTL1, NPY1R, PIAS1, OSBPL8, GAA, DDX5, GPX1, SERPINE1, IPO8, SIRT4, MIF4GD, HMOX1, GSTM2, NUF2, PGAP3, APOD, TM7SF2, RPL23A, TLX3, ATN1, IGLV2-8, NPLOC4,
ITGAL, HPX, HNRNPK, RAPGEF3, S100B, DES, RPS6KA1, HADHA, KCP, BRWD1, ATIC, EIF4H, RPL7, MPG, COMP, NAV1, CUL4A, ADAMTS13, ALDH2, CSN1S1, ADAMTS2, ST8SIA2, CHIT1, C11orf58, SLC8B1,
SEPTIN5, BEAN1, BCKDHA, DEK, FSTL1, DDIT3, MCM2, PTK2B, TRIM5, SCAP, MAOB, GRIN3A, MGAT5, DEFB103B, SPON1, NAMPT, MICU1, CFD, DDX39A, GPX5, CCAR2
